Phenotype: Spina bifida
Species: Homo sapiens
Database: Human Phenotype Ontology gene annotations
Description: Incomplete closure of the embryonic neural tube, whereby some vertebral arches remain unfused and open. The mildest form is spina bifida occulta, followed by meningocele and meningomyelocele.
Identifier: HP:0002414
Parent terms: is a Spinal dysraphism
Child terms with annotated genes: Spina bifida occulta (82); Cervical spina bifida (2)

Genes with this phenotype in their diseases (60):
- SRRM2 (serine/arginine repetitive matrix 2): intellectual developmental disorder, autosomal dominant 72 (OMIM:620439, 1/22)
- SOX9 (SRY-box transcription factor 9): campomelic dysplasia (OMIM:114290, 1/5)
- UBE2T (ubiquitin conjugating enzyme E2 T): Fanconi anemia (ORPHA:84, occasional)
- MAD2L2 (mitotic arrest deficient 2 like 2): Fanconi anemia (ORPHA:84, occasional)
- RAD51C (RAD51 paralog C): Fanconi anemia (ORPHA:84, occasional)
- RBM8A (RNA binding motif protein 8A): thrombocytopenia-absent radius syndrome (OMIM:274000)
- FANCA (FA complementation group A): Fanconi anemia (ORPHA:84, occasional)
- LMX1B (LIM homeobox transcription factor 1 beta): nail-patella syndrome (OMIM:161200)
- FLI1 (Fli-1 proto-oncogene, ETS transcription factor): Jacobsen syndrome (ORPHA:2308, occasional)
- FANCG (FA complementation group G): Fanconi anemia (ORPHA:84, occasional)
- BRCA1 (BRCA1 DNA repair associated): Fanconi anemia (ORPHA:84, occasional)
- JMJD1C (jumonji domain containing 1C): 22q11.2 deletion syndrome (ORPHA:567, occasional)
- TBX1 (T-box transcription factor 1): 22q11.2 deletion syndrome (ORPHA:567, occasional)
- FANCE (FA complementation group E): Fanconi anemia (ORPHA:84, occasional)
- GDF6 (growth differentiation factor 6): Isolated Klippel-Feil syndrome (ORPHA:2345, occasional)
- XRCC2 (X-ray repair cross complementing 2): Fanconi anemia (ORPHA:84, occasional)
- NEK9 (NIMA related kinase 9): Nevus comedonicus syndrome (ORPHA:64754, occasional)
- PSAT1 (phosphoserine aminotransferase 1): Neu-Laxova syndrome 2 (OMIM:616038, 1/11)
- PALB2 (partner and localizer of BRCA2): Fanconi anemia (ORPHA:84, occasional)
- FANCL (FA complementation group L): Fanconi anemia (ORPHA:84, occasional)
- GDF3 (growth differentiation factor 3): Isolated Klippel-Feil syndrome (ORPHA:2345, occasional)
- FANCB (FA complementation group B): VACTERL with hydrocephalus (ORPHA:3412, occasional); Fanconi anemia (ORPHA:84, occasional)
- SLC25A19 (solute carrier family 25 member 19): Amish lethal microcephaly (ORPHA:99742, frequent)
- SEC24C (SEC24 homolog C, COPII component): 22q11.2 deletion syndrome (ORPHA:567, occasional)
- RAD51 (RAD51 recombinase): Fanconi anemia (ORPHA:84, occasional)
- CREBBP (CREB binding lysine acetyltransferase): Rubinstein-Taybi syndrome due to CREBBP mutations (OMIM:180849, 1/1)
- PSMD12 (proteasome 26S subunit, non-ATPase 12): Stankiewicz-Isidor syndrome (OMIM:617516, 1/6)
- EFEMP2 (EGF-like fibulin extracellular matrix protein 2): cutis laxa, autosomal recessive, type 1B (OMIM:614437, 1/1)
- PTCH1 (patched 1): basal cell nevus syndrome 1 (OMIM:109400)
- FANCI (FA complementation group I): Fanconi anemia (ORPHA:84, occasional)
- RREB1 (ras responsive element binding protein 1): 22q11.2 deletion syndrome (ORPHA:567, occasional)
- PIK3CA (phosphatidylinositol-4,5-bisphosphate 3-kinase catalytic subunit alpha): CLOVES syndrome (ORPHA:140944, occasional)
- PHGDH (phosphoglycerate dehydrogenase): Neu-Laxova syndrome 1 (OMIM:256520)
- ARVCF (ARVCF delta catenin family member): 22q11.2 deletion syndrome (ORPHA:567, occasional)
- BRCA2 (BRCA2 DNA repair associated): Fanconi anemia (ORPHA:84, occasional)
- TRIM36 (tripartite motif containing 36): anencephaly 1 (OMIM:206500, 1/1)
- BRIP1 (BRCA1 interacting DNA helicase 1): Fanconi anemia (ORPHA:84, occasional)
- PUF60 (poly(U) binding splicing factor 60): Intellectual disability-cardiac anomalies-short stature-joint laxity syndrome (ORPHA:508498, occasional)
- FLNA (filamin A): otopalatodigital syndrome type 2 (OMIM:304120, 1/1)
- PAX3 (paired box 3): Waardenburg syndrome type 1 (ORPHA:894, occasional); Waardenburg syndrome type 1 (OMIM:193500)
- NF1 (neurofibromin 1): neurofibromatosis type 1 (OMIM:162200, 151/357)
- FANCC (FA complementation group C): Fanconi anemia (ORPHA:84, occasional)
- SLX4 (SLX4 structure-specific endonuclease subunit): Fanconi anemia (ORPHA:84, occasional)
- FANCD2 (FA complementation group D2): Fanconi anemia (ORPHA:84, occasional)
- EP300 (EP300 lysine acetyltransferase): Rubinstein-Taybi syndrome due to CREBBP mutations (OMIM:180849, 1/1)
- GP1BB (glycoprotein Ib platelet subunit beta): 22q11.2 deletion syndrome (ORPHA:567, occasional)
- COMT (catechol-O-methyltransferase): 22q11.2 deletion syndrome (ORPHA:567, occasional)
- FANCF (FA complementation group F): Fanconi anemia (ORPHA:84, occasional)
- HIRA (histone cell cycle regulator): 22q11.2 deletion syndrome (ORPHA:567, occasional)
- HRAS (HRas proto-oncogene, GTPase): Phakomatosis pigmentokeratotica (ORPHA:2874, very rare)
- PORCN (porcupine O-acyltransferase): Focal dermal hypoplasia (ORPHA:2092, very rare)
- UFD1 (ubiquitin recognition factor in ER associated degradation 1): 22q11.2 deletion syndrome (ORPHA:567, occasional)
- FANCM (FA complementation group M): Fanconi anemia (ORPHA:84, occasional)
- RFWD3 (ring finger and WD repeat domain 3): Fanconi anemia (ORPHA:84, occasional)
- SNRPB (small nuclear ribonucleoprotein polypeptides B and B1): Cerebrocostomandibular syndrome (ORPHA:1393, occasional)
- FAAP100 (FA core complex associated protein 100): Fanconi anemia (ORPHA:84, occasional)
- MEOX1 (mesenchyme homeobox 1): Isolated Klippel-Feil syndrome (ORPHA:2345, occasional)
- SUPT16H (SPT16 homolog, facilitates chromatin remodeling subunit): neurodevelopmental disorder with dysmorphic facies and thin corpus callosum (OMIM:619480, 1/5)
- NR6A1 (nuclear receptor subfamily 6 group A member 1): oculovertebral syndrome (OMIM:621277, 1/1)
- ERCC4 (ERCC excision repair 4, endonuclease catalytic subunit): Fanconi anemia (ORPHA:84, occasional)

Further genes annotated to more specific terms (73):
ACTB AMER1 ARID1B ATP6V1B2 B3GLCT BAZ1B BICD2 BMP2 BRAF BUD23 CCBE1 CCNQ CDK13 CHN1 CHRNG CLIP2 COL18A1 COLEC10 COLEC11 CTNNB1 CUL7 DACT1 DARS1 DLL3 DNAJC30
EBF3 EIF4H ELN FIBP FKBP6 FLNB FUZ GTF2I GTF2IRD1 GTF2IRD2 HES7 HMX1 IRF6 KCNH1 LFNG LIMK1 MAFB MAP3K7 MASP1 MESP2 METTL27 MYH3 NCF1 NOTCH2NLC POLA1
PTDSS1 PTPN11 RAB23 RAF1 RECQL4 RFC2 RIPPLY2 RORA RPS19 RUNX2 SALL4 SLC26A2 STX1A TBC1D24 TBL2 TBX6 TBXT TMEM270 VANGL1 VANGL2 VPS37D WBP11 ZIC1
